Organism: Caenorhabditis elegans
Source: WormBase phenotype annotations

Genes whose perturbation gives this phenotype (17):
- ama-1 (DNA-directed RNA polymerase II subunit RPB1): (RNAi) WBPaper00004890
- apr-1 (Adenomatous polyposis coli protein;Adenomatous polyposis coli protein-related protein 1): (RNAi) WBPaper00002871
- cki-1 (Cyclin-dependent kinase inhibitor 1): (RNAi) WBPaper00006209
- emb-5 (Suppressor of Ty 6 homolog): (allele) WB:WBVar00087768
- lin-28 (Protein lin-28): (allele) WBPaper00026707
- lin-42 (PAS domain-containing protein;Period protein homolog lin-42): (allele) WBPaper00028283; (RNAi) WBPaper00028283
- med-1 (GATA-type domain-containing protein): (RNAi) WBPaper00004636
- med-2 (GATA-type domain-containing protein): (RNAi) WBPaper00004636
- mom-1 (Protein-serine O-palmitoleoyltransferase porcupine): (allele) WBPaper00002871
- mom-2 (Protein mom-2): (allele) WBPaper00002871; (RNAi) WBPaper00002871; (RNAi) WBPaper00028736
- mom-4 (Mitogen-activated protein kinase kinase kinase mom-4): (allele) WBPaper00003656
- mom-5 (Protein mom-5): (allele) WBPaper00002871
- taf-10 (Transcription initiation factor TFIID subunit 10): (RNAi) WBPaper00004890
- taf-4 (Transcription initiation factor TFIID subunit 4): (RNAi) WBPaper00004890
- taf-9 (Transcription initiation factor TFIID subunit 9): (RNAi) WBPaper00004890
- ttb-1 (Transcription initiation factor IIB): (RNAi) WBPaper00004890
- wrm-1 (Armadillo repeat-containing protein wrm-1): (RNAi) WBPaper00002871

Further genes annotated to more specific terms (2):
cki-2, hbl-1

Phenotype: cell division precocious
Cells divide at an earlier stage of development compared to control animals.
Identifier: WBPhenotype:0001495
Parent terms: is a precocious heterochronic variations; is a cell division variant
Child terms with annotated genes: VPC cell division precocious (4)
